Term: brain (part 1 of 3)
Species: Homo sapiens
Database: TISSUES (Jensen lab), knowledge channel; confidence from 1 to 5
Description: 1: The portion of the vertebrate central nervous system that constitutes the organ of thought and neural coordination, includes all the higher nervous centers receiving stimuli from the sense organs and interpreting and correlating them to formulate the motor impulses, is made up of neurons and supporting and nutritive structures, is enclosed within the skull, and is continuous with the spinal cord through the foramen magnum. Also named encephalon. 2: A nervous center in invertebrates comparable in position and function to the vertebrate brain.
Identifier: BTO:0000142
Parent terms: part of central nervous system; part of head
Child terms with annotated genes: meninx (1); brain stem (927); forebrain (1924); glia (33); limbic system (1190); brain endothelium (3); embryonic brain (12)
Aspect: BrendaTissueOBO

Genes annotated directly: confidence 4, UniProtKB-RC (8403):
TAF5L, ERLIN2, GLUL, COMMD5, ASXL1, DTX3, UBE2U, TMX3, PDHB, THRB, AFDN, UBL3, HPCAL1, ZNF557, NPPC, GRIN2D, THBD, SNAP29, GRN, CSNK1G3, TMEM74, TMEM65, SLC25A29, MOSPD2, PLA2G4D,
SNX22, WWP2, LSS, ADM2, HAAO, TMEM200A, PANK1, ARAP1, ATPAF1, RAB3IP, SLC12A6, HTRA2, BRD7, SGPL1, RPL4, RNASEK, PUM2, KIAA1191, ALDH2, OXCT1, FABP7, SPTBN5, ACOT8, SH3BP5L, VTA1,
CLDN2, GJA1, CD200, MARCHF9, DPYSL4, TRIM37, SLC50A1, TADA2B, SLC1A4, DLX2, AAMP, NAE1, PCDH11Y, XKR4, SNX29, SORCS1, KLHL42, HTR3A, ATP1B3, AHCYL2, PHYKPL, RCAN2, ADARB1, DNAJA4, PPP2R3C,
HPCA, PKIB, PMF1, SYT12, AMOT, LEMD2, SPIDR, IRF2BP1, ZNF322, MAB21L2, NIF3L1, RAB27A, ACOT4, THSD7A, B2R5R8_HUMAN, GDPD2, TGFA, COL22A1, GRM2, ZC3H6, PLXNB2, MRPL45, AP3M2, SLC30A5, TRIM6,
POLR3G, TMEM43, BEST1, FARP1, RFC4, RACK1, GALC, MICALL2, PHYHD1, THAP12, PCNX4, THOP1, RNF38, PTDSS2, CARS1, FHOD3, BDNF, SOX8, DIRAS2, LRRN4, USP35, ARMCX2, EMID1, PDHA1, TGFBR2,
DNAJC22, PDZD7, FZD3, FLT3LG, USP4, RNF157, PPT2, GASK1A, TSLP, MMAA, PPM1F, CHRDL1, FOXRED2, YWHAH, DGKD, PER2, DPY19L1, BRPF1, CNOT1, HSD17B10, XRCC6, NDRG2, ADGRL3, MTOR, TTBK1,
GNA12, SNX3, ABCC8, CHIC1, STIMATE, ZSCAN12, TRPM3, NDFIP1, CLASP2, DND1, ARF4, TTYH2, RTN3, AHCYL1, GTF3C4, SVBP, FILIP1, OR8B8, PBX1, ST7L, LAMA5, NDP, ASPH, SAMD9L, GPI,
PTGR2, NEDD4L, TMEM68, CEP89, HIVEP2, ADAMTS6, RSPH4A, FXYD6, MAPKAP1, PARP3, DIAPH1, COX4I1, RFPL3, POFUT3, INTS2, ABTB3, ERC2, TENM2, TBC1D13, TBC1D22A, MYT1L, COL9A1, CSE1L, FARSB, IL12B,
KLF6, FASN, MTFMT, IL1RAP, PADI3, ABCC4, RFC5, H4C4, H4C9, PLCB4, SAXO6, FMO1, GNPDA2, MDGA1, PPP1R12A, SARAF, PLP1, BRI3, ACTR1B, TUBA4A, ZNF169, OR2S2, IBTK, YEATS2, TIMD4,
CHRM2, CKM, GFRA2, RPSA, GRAP, EML2, SLITRK4, H2AZ1, DTX2, TMC7, SPCS3, DNAJC16, CIT, TOMM70, TPRN, BLOC1S3, PRELID3A, BRICD5, PLXNC1, MATK, EIF2A, KATNIP, NECAB1, RPLP1, MRPS28,
PDE7B, EAF1, RPS6KA3, PTPRE, ITGB8, UBQLN2, SPOCD1, CYB5D1, MRPL33, RPP30, ECE1, PIGM, H4C1, DISP2, CASK, CHPT1, ARTN, CYB561A3, TIRAP, TRIM13, RNF103, CREBL2, SH2D3C, CAMK2D, PRMT9,
COL24A1, H0Y2Z6_HUMAN, UBE4B, GNG2, MRPL36, SPIN3, NR2F2, TNRC6C, ADGRB2, ELMO1, QPCT, PPIP5K1, ZNF34, PGRMC1, SIN3A, SNAP91, TMOD2, HK1, ZKSCAN7, BCHE, NPL, DOC2A, OASL, RASGEF1A, MSMO1,
DCAF4, AKAP1, RAC3, NNAT, ZBTB16, CD99L2, CARTPT, MARCHF4, BCAT2, MAVS, PSEN2, SHB, TMEM181, RPS15A, FNBP1L, CAMKK1, STON2, KATNBL1, RGS11, JAKMIP1, SYNJ2, PCOLCE, MAPRE3, MTRNR2L2, ETV4,
NUDT12, NTSR2, APOL2, MND1, ARF3, SFRP5, TCP10L3, SCN3A, LOC440335, ORMDL1, POLR2A, MAOA, ZSCAN2, NDUFC1, BBIP1, LONP1, DCAF12, POMT2, KSR1, GRIK4, ASB6, WNT7A, SCOC, IL15, ATP5PD,
PCDH17, ARID1B, MRPL18, ATP8A1, FIBP, HAGHL, CBS, SEMA4C, FRS2, SCFD1, ANKRD54, GATC, EGLN1, LEPR, GZF1, SC5D, RIMS3, DNM2, RASGRP1, RPL41, STK24, FEZF2, CABLES1, ATP6V0C, MFSD1,
RSAD1, EFNB3, SNRNP200, MPPED2, TRPC3, ECRG4, METAP2, FKBP15, PIGX, P3H4, MLLT3, KNL1, EIF4ENIF1, RPS16, EVI5L, PROM2, PNOC, IGFBP2, RPRML, CTU1, AKAP8, SNX5, ABHD17A, PPP1R3C, HCN1,
PLCB1, TMC2, ZNF674, HSDL2, RABGGTA, FGFR1OP2, TNFRSF11A, CECR2, CELF5, AGT, ARHGAP21, SEPTIN5, TRPC5, GTF2IRD2B, MRPS18C, MTHFSD, ULK2, NBN, ITPKB, ARRDC2, PLD5, COL21A1, HSPA2, KCNG4, PDE4A,
SPATA24, TXNRD1, HMGCR, CAMTA1, GALM, HSPE1, APOA4, SERBP1, ZNF510, NFRKB, PKN1, PLXNA3, PCDHGA12, SSBP2, NEGR1, ISYNA1, SNRPE, SUPT16H, PCDHGA11, TBC1D10A, ACADL, ARMC3, MTUS2, NPR2, ACVR1B,
LURAP1, CCAR1, DSTN, KIF21A, PCDH11X, JAKMIP2, ELP3, UCMA, COX14, FADS1, AMIGO1, MGP, LINC03122, IVD, DGLUCY, FGF14, TPM4, B4GALT3, PLEKHG4B, DVL1, PARG, NSMAF, TMEM9, LRRC3B, GATAD2B,
HBG2, ZNG1B, HTR1F, PIANP, CADM3, HIP1R, KIAA0319, ATM, ABCC1, ATG16L1, P2RX3, TBC1D17, SRRM4, AQP11, SPNS2, BRK1, ZNF155, UBE2G1, FUNDC2, GFRA3, TMOD1, SLC22A1, HHATL, FSCB, PYCR3,
TUT7, MTREX, PSMB5, SDC2, EIF2B2, PCDHGC4, HYOU1, NREP, AGL, TMEM130, CHMP4B, TNFRSF19, MICAL1, INPP5J, NSMCE3, HNRNPLL, SYF2, CCKAR, SAA2, NAPB, MMS19, DYNC1LI1, SERPINE2, SLC22A17, KCNJ8,
ARAP2, IFNGR1, CALCOCO1, CTNNA1, FSTL1, PPHLN1, NECAP1, GIMAP1, NMU, CFC1, CDH6, MPP3, CALM1, TDRKH, PCID2, ZNF569, KLF8, TRIM5, SMO, GALNT10, SRI, ASTN2, GLRA2, TSFM, ASB16,
ANKH, IFI6, ABCD1, RHOU, RAD17, ZDHHC14, SFRP4, TIGD1, GTF3C6, MAP1A, RIN1, PTPN13, TOE1, PCDHGA7, RPA1, DNMT3B, PKD2L1, RCN1, SLC25A46, TAFA4, ZXDB, MAGOHB, UTS2R, P2RX7, SOD2,
AK4, HSD11B1L, TMCC2, NLRP3, SPRTN, DCTN4, ACBD3, NPY1R, SMYD5, GABBR2, SPNS1, TMEM187, SLC25A25, RCN3, HIF3A, GPX4, A1A525_HUMAN, USP34, NISCH, BTN2A1, GTF2H3, RAB11FIP3, PCBP1, CIP2A, ZFYVE9,
MRPL15, ZNF621, THAP1, TMEM11, RBAK, ARFGEF1, DEAF1, TRIOBP, DYM, SYNM, PFN1, CDK3, TMEM87A, EHHADH, SLC25A48, GAPDH, ST18, CAMSAP3, CLEC1A, GDA, ZNF710, HSD3B2, ADAR, SYNE1, GMPR2,
TANC1, IZUMO4, RIGI, PLEKHB1, ALPK1, SLC5A6, TATDN3, CHST8, ASXL2, COX6B1, PACC1, CSMD2, LONRF2, CNDP2, GCN1, CHRNA4, RXFP3, ZNF764, CEBPE, STK11, PSTPIP1, FMN2, PLXNB3, ZNF511, ALLC,
ELAPOR2, SLC35E2A, DNAH7, RTN4IP1, TULP4, ZNF792, AP2M1, AHSA1, CASD1, MSTO1, TMEM39B, OPN4, NDST3, TFEC, APRG1, FSTL4, CNGA4, GPAT2, C11orf87, CSNK1G1, INPP4A, LMAN2L, CATSPER3, EXOC5, SLC13A5,
DEPTOR, ATG12, RGS18, MAP2K3, CAMK2A, RANBP2, C1QTNF5, CHRM1, LIMS4, PYDC1, OR13J1, SDC4, TARDBP, GDPD5, EIF2B1, PSMD12, PLAAT3, GSAP, ECHS1, DUOXA1, ATP1A1, CFAP65, CYCS, CCDC8, DYNLT1,
PDYN, REEP5, SLC45A3, CD320, ANKHD1, TSC2, DVL3, ZAP70, TRIM3, C1orf115, RFLNA, POLR2M, COX6A1, RRP8, PTPN11, KIF2A, INTS7, ARHGDIA, PHIP, SAMM50, NRN1, SHROOM1, DRC3, CTF1, TNFRSF21,
BTBD9, RASAL1, ZFYVE26, CDC5L, SLC4A8, NAA60, ZDHHC22, SLC16A3, NVL, UPF2, MEF2C, ELOVL2, STAP1, RAB34, ERG28, CARMIL3, GABRB3, TCF4, HNRNPH3, COMMD9, RALGPS1, TPPP2, PAN2, PIK3R2, GPRC5B,
TMEM169, DBNDD2, CSAD, PCDHA13, HYCC1, RC3H1, LSM11, FAAP100, EPB41L3, TOX2, YI025_HUMAN, MAST1, CACYBP, SHANK2, QSOX1, DNAH5, DHRS9, ZNF474, NOTCH1, PIK3IP1, GLT1D1, LDHB, BMAL1, TCP10L, PI4KB,
ENTPD3, RBM11, PPP1R13B, BRAF, MED12L, WNT10B, PTPRF, RNF121, DNAJC24, TNFRSF4, SNRPN, TUBB1, POMC, EIF5A, RPL29, PEX14, NEBL, SYT3, H4C8, TRPV1, RBMY1A1, INO80, ERBB2, TBC1D1, CELF1,
SIRAL2, UNC5D, CFAP91, GPD1L, CNST, ILDR1, FAAP20, AAGAB, EVI2A, CTSA, B7Z8C9_HUMAN, TENM1, N4BP2, SHISA6, CHID1, ZNF223, PI4KA, TLN2, PDLIM4, ARNT2, IL34, DDX47, CRIPTO, STK35, TCAF2,
ABR, HLCS, CHSY1, OTOR, ADO, ZNF658, KIAA0319L, MMP15, PAFAH1B1, PPP6R3, TASP1, GPR39, SLC25A51, FER, RAB2B, NAT16, VKORC1, RAP1GAP, INPPL1, GLUD1, CRIM1, PKMYT1, CA11, FBXO3, RPL17,
AURKC, PRPF18, LONP2, CCDC184, TMEM63A, CCDC126, ARL6IP5, METTL15, C12orf57, CREBZF, SGPP2, PSMC2, NFKBIE, ANO8, KRT83, COL20A1, JMY, COX6A2, ANO3, MAP10, MYLK, EPHX3, VSIG10L, SETD7, B3GNT2,
AMPD3, ASTN1, CEP152, DNAAF6, CLDND1, PPIL1, SOCS5, YIF1A, ZFYVE28, BDH2, XPO4, TUBB8, ZFYVE27, CST9L, CAPRIN2, CNTNAP5, RCOR3, NUTF2, ZNF492, RMDN3, ZNF707, PSMD13, ANKRD13D, IFNAR1, PDZRN4,
RAP2B, ATRN, RNF213, TRIAP1, TCEA2, PDZRN3, ZNF547, CHRM3, DEFB4B, ADH1A, PML, ZDHHC17, PTGFRN, NAP1L4, STX6, TMEM175, SLC41A3, SETD3, UBE2Q1, RUFY3, CDK15, ZNF766, KIAA1549, SULF2, HTR2B,
KBTBD8, MRI1, SETDB2, GTPBP3, B4DMQ9_HUMAN, DPF3, NUDT3, SYT15, SERPINA1, SLC3A1, DCTN6, RBM22, UBE2A, OLFM2, MPHOSPH10, TCEA1, B4GALNT1, RGN, FLRT1, VSNL1, PDK2, CPXM2, ARL4A, ZSWIM5, XPC,
IREB2, PAFAH1B2, RAB3B, KLHL9, CGRRF1, RNF26, EXOC6, APEX1, PGAP4, VPS37A, LHB, PNMA3, CNTN1, ABCG1, RBM19, FKTN, CCDC80, QPCTL, SSH2, ZNF682, TRAK2, NTRK2, GRAMD4, GAS2L1, TMEM131L,
MSS51, PSMB1, NAA35, PRRC2C, ADORA2A, FBXL15, EMX1, BMP8B, CEP164, ATP10D, A8K854_HUMAN, ADGRL2, FGD6, ROCK2, PTGER4, CDK12, DUSP22, ZHX2, RAP2C, TRIM69, PCDH10, PIAS1, IRGQ, VDAC2, GFAP,
DBI, RGS13, DZIP1L, ROCK1, ECHDC2, ZFP1, D2HGDH, ZNF273, FAXC, COX5A, SSR3, CPEB3, DYNC1I1, ECPAS, NCOR1, GRIPAP1, EGFL7, MRPL52, SPTLC1, PRDX4, PPIL4, KLHL25, SIM2, FETUB, SDCBP,
TEK, ANP32E, EPN2, LYPLA1, SH3D19, HTR3B, STX1B, ZNF276, TNIK, MAGEE1, PAK3, OAZ1, ATP5MC3, BARHL1, DGUOK, KIF26B, IFT46, DALRD3, STOX1, IFRD1, GHSR, ENDOU, SUCLG1, EBPL, APC2,
THY1, HYCC2, PLB1, NODAL, NYX, ITGA7, METTL22, THNSL2, DDX1, USP33, RASSF1, MLLT11, MDH1B, SLC39A10, TPGS2, ASPNAT, EGR3, SPATS2L, DUT, ARHGAP28, NOP58, EXT2, SUN1, ESYT1, PDZD11,
GPR132, NFATC2IP, UBE2J2, TSPAN5, GLRA3, MYO3A, XPO1, PPARD, UPRT, SLC19A1, HAUS6, WDR35, DNAAF1, PRR16, MPDZ, ARHGAP39, AIM2, PAXBP1, RASL10A, RPL27, OR6A2, SMG8, SPHK2, SLC25A34, WDR45,
BAIAP2, HBA1, REPS1, PRAME, CDK6, NFATC1, RPS4X, GPC1, AMER2, RAB5C, SMURF1, MYO19, WAC, SHC2, SLC9A8, CRTAP, SERGEF, MGRN1, ADGRA1, VGLL4, ZMYM3, SPATA32, ADGRL1, EFNB1, STOM,
RGS7, MON1B, TRIM8, ZNF785, PAK1, TALDO1, MINDY1, KCNH8, UBE2I, PLAG1, ADA, SH3RF1, SLCO2A1, SERPINH1, S100A10, TAF9, IL16, VASP, AASDHPPT, DNAJC4, SUCLG2, SMARCAD1, ZNF250, PLA1A, WDFY1,
DUS4L, ARFIP1, COX20, AMPH, MBD4, LONRF1, IP6K3, USP9Y, ARV1, RPL30, MCF2L, ZNF324, CD80, FOXP2, TSPAN13, ZP2, ACTL6B, ATIC, SLC26A10P, RBM23, I3L0E3_HUMAN, HIF1AN, PAPOLA, PAPSS1, ATCAY,
SUN3, TNC, ATP1A3, APLP1, CHGA, CCNB1IP1, ASCC1, PSMC6, ME3, H3C11, DLGAP4, ATP1A2, CYYR1, RBM26, KLHL1, DCUN1D4, SLC22A8, FBLN1, TNS4, TAX1BP1, ISG20L2, GALNT17, DBNDD1, NXPH4, LPL,
RNF208, S100A11, PLCD1, MEGF6, TUBB2A, AP4B1, SALL2, LRRC26, ACVR2B, TDRD5, ARHGEF18, CBFB, PCDHA4, HNRNPA0, WDR93, PPP1R37, WWC1, SST, CABIN1, GLMP, ZNF354B, OBSCN, NXPE3, SV2C, GP1BB,
AGRN, ISY1, NXNL2, SMPX, RAPGEF4, MARVELD1, SCNN1B, PDCD6, PRKACG, CELSR2, FYRD1, TLL2, PYCR1, RETN, TUBB2B, YY1, EVI5, SP4, PODXL2, THAP2, PKP2, PPIB, WDR7, DNAJB2, ZNF207,
LGALS7, CDADC1, ATP1B2, ACLY, ZNF283, RPN1, ZNF777, ZMIZ2, AHNAK2, GPR162, KCNJ2, MIS18BP1, MLX, FBXO40, FGFR1, ELAVL2, PCDHAC1, FOXD4L1, SNX19, ZMYND11, H1-8, RTL4, MRPL50, BAMBI, ZNF233,
NLGN1, ABAT, ALOXE3, NLGN4X, LGR4, SMG6, GRK1, POLR2J, MAML3, CTXN3, B5MC82_HUMAN, HOMER1, UBE2D2, MARS2, PRPF40A, STXBP1, PHOX2A, CYBB, KCNS1, WDR73, EFCAB5, PDGFRL, KCNA1, CLSTN2, CD4,
EMILIN1, ACTR5, RIMKLB, TELO2, RAP1GAP2, DERL2, KCNJ6, ZNF195, CACNG7, HDAC10, SLC35F1, ABHD1, PCSK2, ZNF440, TTC21B, ROR2, ARPC3, SLC2A14, NPAS3, PDCD11, FAM169A, LANCL1, NUP54, BNIP3, CHD7,
NHLH1, TMEM179, PCMTD2, CCT3, GPSM1, NXPH1, FAM241A, AKAP13, TPK1, PANK4, HTATSF1, EPHB1, DRAM2, PPP2R1B, PCDHA1, CYP2U1, NPAS1, H4C11, CAMKK2, B3GAT1, CXCL11, SRRT, RPF1, CCDC66, RNF19A,
HSPA9, RPS20, KHDC4, STYK1, MRAS, EIF4E, ALDOA, POLR2C, TSNAX, CHST5, PSD3, P4HB, MARCHF2, ZNF567, CNTN2, MBOAT1, TOP3A, FBXW8, RAB15, RPL6, FBXL7, GNG5, CAMSAP1, PLIN4, SOX30,
CABS1, SENP8, BMP10, DGCR6L, RPS29, TRIM17, TBC1D2, EPHA5, NOL3, SGK3, BOD1L1, SMAP1, SQSTM1, SLC12A4, DMAP1, CLEC10A, CPNE6, ABHD13, NRGN, WDR11, CHMP5, ZMYM6, AMZ1, DDX10, CDK14,
RSPRY1, PCDHA12, CSPP1, C5AR2, RPL10, CALHM1, RCBTB2, CPD, CHRNA2, NUP214, TMEM229B, KLHL7, SLC1A3, USP6NL, CCNA2, MED29, AFG2A, SLFN12, ARHGAP26, PSMB3, PCDHAC2, CNOT9, ALX1, NPTX1, ATOSB,
PCNX2, BRF2, ARRB2, APLP2, RGL1, CPLX2, NEUROD1, RAB40B, GABRB2, PRSS22, TCTN3, TIPARP, ALMS1, PNPLA7, TCF19, RFX8, NGLY1, KDELR2, SLITRK2, MTRFR, ZKSCAN2, TOX, HSPBP1, NACA, UBR2,
RET, SYN1, DNAH9, TECPR2, ZNF300, SRGAP3, SRSF1, HECW2, ZFP30, KRTAP22-1, IFT27, ATP5MC1, SEL1L3, NPEPPS, HOMER3, SLC25A23, VAT1, CDKL1, POGZ, RFX4, ANK2, OLA1, STAC2, RTN4RL1, PPP1R9A,
ZBTB24, PRKCZ, NMRK1, GRB10, SPRED2, TCAIM, TLCD5, GOLGA8B, GRIP1, PTPN12, ATG2A, FLNB, PCSK1N, SPATA9, MRE11, GJC3, ARHGEF2, ZNF573, BZW1, PITX2, ZFP62, STX17, CDH18, MAPRE2, ARHGEF33,
STRAP, ADIPOR2, TRAPPC9, ZNF597, ANTXR2, ANAPC4, TMEM141, ZNF426, RNF170, CACNA1B, GON4L, ACO2, ZNF608, MEGF9, MEX3B, ATOH8, RPS26, IMMT, CCNA1, VAPB, FOCAD, TAB1, PITPNM3, MRPL43, ITM2B,
PAX6, CSK, USP36, TRIM66, SPRY4, ACE2, PTPN7, RCCD1, ALDOC, SLC45A4, EIF3M, CHD6, CCDC92, MYL12B, GALNT13, TDRD7, ZFAND2B, INTU, LTC4S, SIGLEC9, MRFAP1, LY6H, SCRN1, CABP7, B7Z8R9_HUMAN,
KLHL5, PRKACB, TBX2, ZNF747, TEPSIN, ELOVL7, LTBP1, CINP, LMTK3, SYT14, H3BQ75_HUMAN, CHN1, GLB1L, HTT, MCOLN1, ZKSCAN5, CAND2, SOX18, ZNF347, PCDHA8, OTC, LY6D, HMGCL, SYNCRIP, VCPIP1,
CDH23, PCDHGA10, PCDHA9, RIPK1, TPD52, U2AF1L4, TMEM232, CCDC77, NDST4, CELSR3, DOK2, C1QTNF8, NDUFS7, IER3IP1, SLC6A6, RBM33, ZC3H15, USP25, TMSB4Y, ITGB5, G6PC2, EXPH5, POPDC3, ATP6V1E1, AGFG2,
BST1, PNPO, BMAL2, SLC22A15, ATP2C2, EXT1, CPOX, ANKS6, HSPA12B, CLIC6, MAP3K8, NOTO, TRMT2B, DDX17, IL12RB2, SRRM2, SNX32, KLC3, HIKESHI, DBNL, NEIL2, FBF1, ILK, TSR1, ERN1,
SH3PXD2B, SELENOW, RAVER1, PCDHGA3, TYW3, IFT56, ETV3L, CEP44, ARSK, MYO1D, CELF6, PUM1, UBE2V1, ARF1, MACF1, ING4, ZMYM4, BORCS8-MEF2B, LRPPRC, EHBP1, BAG5, CIB2, ATP6V0D1, KRTAP5-2, TIMM17B,
RNF220, ITM2C, REV3L, LARP4B, SNX14, KCNMB1, ZNF480, CDH5, MRTFB, SLC25A27, LRRC59, CNIH4, EARS2, PTS, LETM1, ABCA5, TNFSF10, RHOT1, CBX3, NANP, SIRPB1, LCMT1, NPFFR2, PDE2A, MYBL2,
ZNF708, BLTP2, MYO10, YAP1, PWWP3B, HAUS5, RBM6, GDAP1, TSSK3, Q2LD45_HUMAN, GAB2, SLITRK3, SLC4A10, STAT1, ZNF493, HEATR5B, DICER1, LHFPL5, BPIFB3, ATP8B4, FDFT1, EDNRB, WDR47, TMEM192, ATRX,
HAUS2, GNPTG, BAP1, WDR36, TOR1B, ALDH4A1, TUFM, DPYSL3, TEKT3, MED23, SSH3, PITHD1, MBOAT2, MCM7, NPEPL1, GPR26, FIBIN, UBXN7, CLTA, SLC6A1, SRPK1, FOXG1, REPS2, RYR3, MTMR4,
PCDH19, GRIK3, TMC1, SEC16A, SMAD4, NOP56, GK, PLEKHF1, NGFR, CDCP2, ZFYVE16, SLCO6A1, FAM20A, H4C5, ZNF436, SCYL1, PPP2R2A, SLITRK1, ATF5, RCOR2, PELO, ARL2BP, UBAC2, PMM1, MEGF8,
SUSD5, SPSB3, CISD1, TRIM68, MKRN2, PCDHGB6, ARID1A, SGSM2, LHFPL2, SPZ1, ENKUR, CKMT1A, CILP2, SLC24A4, ARFRP1, GATAD1, WASHC4, SPEM1, C20orf141, CALCB, PNMA2, KRIT1, CYTH3, MISO1, HDGF,
CCDC78, SLCO4A1, USP28, ASH1L, NOL4, MCHR1, G3BP2, USP9X, ZSWIM6, SNCAIP, SCCPDH, MYBPC1, GCH1, SIRPA, RXFP1, SRSF9, ANK3, ZNF527, RPLP0, ZNF664, DDAH1, UNC5B, WBP2, DAZAP2, HMG20B,
P4HTM, ADAMTSL2, MAPKAPK5, MXRA5, GEMIN8, FAM234B, TBR1, NMT1, WNT10A, ARL5A, TMT1B, H3C1, CCZ1, PPM1E, GBX2, SEZ6, FNDC3A, PLXNA4, RAB42, GHITM, EXTL2, TMED8, FAM120B, DIXDC1, NCAPH2,
GART, PJA2, ENTREP2, DRAXIN, PCCB, FKBP1B, PYGO1, COX6C, PUS7, AP3B2, KCNIP2, ARMC9, SIPA1L2, UBA6, CHMP3, SLC25A6, DTX1, MFN1, ZNF638, RAB6B, ITPRIP, KANSL1L, CNTROB, LRFN5, CHAD,
WDR1, METTL4, FBXO25, IGSF9B, EIF3C, GRPR, RAB24, PARP16, AFTPH, DCLK2, GRIK1, PARP11, MAL, COX17, ENOPH1, UBE2F, IPCEF1, MIGA2, POGK, SCG2, BTD, TBC1D22B, RPL10A, ATP13A4, FOXE1,
LRRC70, ZNF22-AS1, FBXO44, ALAD, LGI4, KLC1, IL1R1, ASIC2, CLDN12, PLPP3, MAP9, MNT, LLGL1, UBE2K, SMIM3, AKR1B1, UNK, DLST, PPP6C, BABAM1, SCAND1, EIF1AX, SP140L, WDR48, L3MBTL1,
TBC1D15, HCFC2, RABL6, TNFSF18, FANCI, COMMD6, FAM3C, TMEM242, ZNF587, OCLN, KLHL21, NWD1, KHDRBS2, GCLC, UTP23, ARHGEF6, WARS2, ATP6V1A, RASGRF1, DHX9, BASP1, SGIP1, MYLIP, ZEB2, LETMD1,
TIGD7, SLC8A3, TSC22D1, CXCR2, DLK2, TMEM116, MRPS10, ZNF564, PPP2R1A, SENP2, ZNF75D, ZNF862, RCBTB1, MTERF2, EBF4, SLIT2, ADAMTSL5, SLC26A2, ENTPD1, PSAP, LMAN2, BBS9, CTSF, FRMD4A, STK25,
CREB3, PCDHGA2, SEMA6A, ELP1, PIKFYVE, AKAP11, HSPA12A, TRAF3, VAV2, P4HA1, SLC38A11, TIAM1, RABAC1, SLC9B1, GRB7, KCTD8, CRYBG3, UTP11, NME6, ZMYND19, DRD3, SCN4B, RGPD8, PSME4, SERINC1,
EIF2AK2, IFITM1, NT5C, NCOA5, SLC10A5, GNAQ, IMPA1, PRUNE2, FANCM, HAND1, VIRMA, COPS5, CPE, CRH, CCP110, KPNA3, CCNDBP1, OR2W3, RASIP1, GNB5, CS, PCLAF, COG7, ARHGAP44, PLPBP,
EPB41L5, AKAIN1, OSBPL2, PALS1, H3C8, SCRT1, ANAPC2, NBEAL2, PNPLA2, ATP13A2, FSTL5, RERG, CLEC18A, RCC2, HRAS, TOM1, DNAJC17, ERBIN, SLC24A1, GPR12, PARP9, MDP1, KCNMA1, ZNF219, MFAP3L,
SH3PXD2A, ST8SIA5, RNF207, IER2, GSTT2B, MC4R, OAS1, ING5, PRKAG2, MTERF1, RABEP1, MAST3, WDFY3, ZFP82, PARP2, KCNIP4, IFNA13, SPIRE1, RADX, PALM2AKAP2, ALDH9A1, SGPP1, RABGEF1, EPHX4, SZT2,
FH, PPCS, ZMYND8, GTPBP10, AIP, PVALB, NQO2, HBP1, ZNF565, CHCHD7, IQSEC3, SCAF4, KEAP1, SDK1, CNNM3, PDE5A, ZFP90, LIMCH1, AK5, EXOC2, MARCHF1, CYTH4, PRKCQ, MAGEH1, PCDHGA9,
TP53BP2, METTL24, AKAP12, KCTD13, PHYHIP, NKAIN1, FMOD, ARPIN, HACL2, TBC1D9B, GNA13, LILRB4, FGF22, EFCAB7, CBFA2T2, RTP5, PRAF2, SGCE, HTR4, MFSD11, PEX5L, H4C3, PFN2, USP20, SPAST,
REEP2, ZMYM5, VMA22, CNTF, SHISA4, FADS2, ZNF445, PRXL2B, PARM1, CDK5RAP2, BCL2L10, PDCD6IP, FAIM, HNRNPA2B1, ARMCX3, RASSF8, PODN, DNAJB1, DEPDC4, IMPDH1, TTC9C, SYT2, PSMA7, ENSA, LNX1,
OR10J1, PAOX, JAKMIP3, CRABP2, GALNTL6, BBOF1, PPP3R1, ZYG11B, MIB1, NKPD1, SLC39A14, ZNF665, ATG16L2, FGFR3, ZFYVE21, ECD, TMEM63C, HSD17B12, GPATCH3, ACTR10, ARID4B, METTL6, TMEM140, PLCL1, ABHD5,
LRFN4, RNF150, PRDM16, PTCD1, SMG5, PDHX, MINAR1, BEND7, LYN, MAP2, RPTOR, PRDM10, TAS2R43, MTMR7, AREG, MEF2B, FASTKD1, SEM1, SELENBP1, GSS, NHLH2, AGTR1, SNAPIN, ZNF10, FOSB,
GNRH1, UNC13C, NGDN, GEM, PICALM, TEKT5, PFKFB2, AP1S1, RASGEF1C, LAMP5, DAND5, DRC8, SLC17A7, PNISR, DENND2B, TEX29, ADCYAP1, ARG2, FAABTP, RTF1, DCUN1D1, OR5C1, FAM3A, FZR1, DPM1,
PLAT, GSG1L, APOO, INO80Cp, STIM2, CADM1, ACSS1, ARL2, ZNF793, ZBTB2, MAF1, NR2E1, MAP4, RIF1, ACOT11, SMYD4, NECTIN3, CEMIP, TSHZ3, CES4A, CD164, DST, SETD6, SIRT7, HHIPL1,
CMTR1, ARFGEF3, ZIC3, RNASE13, DNAAF19, P2RX6, GRB2, FIG4, ISCA2, ERAL1, PPM1K, FRMD4B, CFAP20, COQ5, ADAMTS1, RHPN1, PASK, AAK1, SPIN2A, HERC6, QARS, PNMA1, PDPR, GRID2, ZNF563,
MIOS, FAM120C, FGD5, CTIF, ROBO1, NRBP1, SSR4, WDFY4, SAP18, NDUFA13, CIB1, DDX41, GPR155, RLIG1, SYNRG, CCT5, CKS1B, COX7B2, IFT70B, RNF135, GBA2, CCL5, KLC4, DISP3, ZNF22,
AEBP1, ACES_HUMAN, SEC14L1, ATF2, YTHDC2, COQ10B, RTN2, MUC20, GUF1, GNG3, CMTM8, GPR180, AGO2, AKAP6, HLA-DRB1, GALNT8, SIRT5, SART3, CNN1, GLCE, UCHL1, RPL3, GPR173, ADCY2, ATP2B4,
HPS4, ADAM22, VILL, RASGRP2, TMPRSS11E, NCKAP1, SNRPD3, SEMA4D, SMAD9, SPTBN2, FASTKD3, TRNAU1AP, PPP1CB, ISOC2, SERTAD2, CHCHD10, NETO2, PRRG1, COPS8, ZNF385B, H2AZ2, PDCD1LG2, ZC4H2, XPO5, RFTN2,
GRIA1, ROBO4, CBR1, DCDC1, PLCH2, TTC9, LCN1, NRP2, PRKCH, ISCU, RRAGD, NEU3, PSMC3, SYPL1, FERMT1, RPP25, ARHGEF4, ZNF337, GATAD2A, SEC14L5, SSH1, CSF1R, PCDHA2, BLMH, MRGPRX2,
GPC2, COMMD1, AIFM1, CDC40, TUBGCP5, COL9A2, OMA1, RAP2A, FBXW11, HYAL2, TLCD3B, HACD2, TUBB3, ATXN3, C14orf180, DNM1L, TMEM8B, ZNF600, ACVRL1, JAK1, PPIP5K2, PLIN1, DPP10, NXPH3, PPME1,
ZBTB26, NT5DC1, PDILT, GALNT15, TGFB1I1, CNR2, USP16, ATP10A, TMEM44, CTDSPL, TK2, COBL, CPNE4, KCNH7, CARNS1, KIRREL2, RIC8B, LGALS14, MYOC, SH2B1, LAMTOR4, ENTPD6, RPS6KA6, CMPK1, ZBTB34,
COL5A2, DHX30, PITRM1, H3C2, DENND2A, SLC10A3, BLOC1S1, H3C10, RETREG3, SDK2, GABRA5, UBR3, SNCB, GOLGA7B, NEXMIF, EFCAB3, TMEM209, TTC1, SLC19A3, KIDINS220, PRDM8, TASOR, CD86, AMPD2, ZBED1,
ZNF529, SYT1, HSDL1, C1QTNF2, EEF1E1, AP1G1, ATG9A, TECR, SH3RF2, PLS3, SPEN, RASL10B, LCE3D, SLC25A42, NSUN7, PRDM11, MOV10, GGT5, ING1, CPNE5, PRKCD, MMACHC, TBC1D9, RPL13, SMARCB1,
PUS7L, CAPS, HARS1, PHACTR1, NBPF4, SEC22C, EXOSC7, TPRG1, CNOT8, EFHC1, TTC7A, KLHL15, TPRA1, TNK2, HEG1, OLAH, H2AC25, F8WBD0_HUMAN, CORO1B, ADAMTS18, CRY2, ARHGEF17, ATXN1, SLITRK6, PLD2,
B3GALNT2, HTR5A, FN1, NEO1, MYSM1, PNLDC1, CES2, SPRY2, GRIA4, RAB43, GLI3, TMEM255A, UBR1, RIPPLY3, QRFPR, ADCY9, MKKS, GAPT, NME7, GPATCH8, FEM1C, SLC25A21, VWA2, TFE3, TPH1,
MTCH1, HAUS4, KCNA4, MTHFD2, N4BP1, ETNPPL, KCNC2, NR4A2, RPE, ZBTB8B, SLC2A1, PLD6, NECTIN1, KDM4C, FKRP, FBXW2, RBM48, ZNF668, SEMA3F, ZNF471, P2RX4, IL15RA, UBL4B, PRKAR2A, MVB12B,
RPUSD3, CANT1, CAPN11, THRAP3, COG3, VSTM2A, CENPM, EIF4G1, USP10, KCNH3, PDP1, SEC24A, KCTD7, TRAM1L1, FGF10, ABCG4, PGK1, UBE2L6, ZNF653, ABLIM3, CHST10, RAB40A, MAN2B2, TMEM183A, MBLAC1,
PPP1R7, BCLAF3, OMG, H2BC14, ERAP1, STXBP5, SLC30A3, LNPEP, MCL1, OSCP1, PRIP1_HUMAN, PMP2, BCL9L, PLAGL1, ADRB2, DENND1B, TRIM11, REXO2, IGF1, KIF24, GMFG, INPP5K, OR7A5, ARHGDIB, TAS2R1,
FLACC1, ZEB1, SLC35E4, PAX5, NEMF, LGALS3, PHF21B, CACNG2, SNRPB2, DHX29, FYB1, PACSIN1, NELL1, CASP10, NRAS, PIP5K1C, ZNF320, ABHD8, LMNB1, SUMO2, USF3, NSMF, OPRL1, AZIN1, TUBA1C,
CYB561, ACOT13, GLDC, LDAF1, KRAS, NEURL1, ADAM28, HMBOX1, FLI1, SCN2A, GHRHR, TSC22D2, STRIP2, CASKIN2, LZTS2, VSIG4, ARRDC3, AP5M1, RLN2, TRUB2, TAGLN3, DUSP18, MAPDA, TMPO, PTOV1,
NDUFB4, SLC1A1, SHISA5, SMAP2, ZNF528, MUL1, SESN2, SCAND3, APBB2, ZNF615, KIF13A, PDZD2, ZDHHC16, ITPR1, FUCA2, WNT2, CFAP95, RGS6, NDC80, TWNK, ZNF260, DCAKD, DPF1, SENP6, PLEKHA4,
TMEM126B, AGPAT4, FAM170A, NPLOC4, ACE, TAS2R19, A2ABN6_HUMAN, INTS1, PLPPR3, SG223_HUMAN, CAMK2G, F8, ZNF512, CHD1L, RAPGEF6, DNMBP, CDKL2, ADHFE1, SLC30A10, TBCCD1, EPB41L2, CCDC136, EFEMP2, ZNF69, SSC5D,
KLK15, GINS2, VSTM4, KDM2A, PRMT6, GDF11, PHPT1, TMEFF1, CMIP, ENDOG, GPR179, STAU1, MARF1, PPP1R27, KDSR, PORCN, MPPED1, CPNE1, CEP290, ZDHHC9, ESYT3, CISD3, SFPQ, DUSP16, BBS7,
ANKRD28, MED22, PHLDA1, ZNF32, SMOX, YAF2, CNKSR2, NEUROD6, IDH3G, DEPP1, HR, SUSD1, LYPD6, PHTF2, DSEL, PTGDS, SMIM12, SPRY3, FMNL3, MRM3, YTHDC1, COQ3, NCBP2, PPM1D, ATL3,
ZBTB10, OBSL1, GOT2, GSKIP, EHD2, MDK, PRPSAP1, PDCD5, PRLH, FBXW5, TMSB15A, SMPD3, NIM1K, GNB2, RPL14, THAP11, NOC4L, SPTBN4, KNCN, MAP1S, ADH1B, NFIA, SAA1, SLC25A44, CAND1,
TBX6, ABCA4, NDOR1, GPR148, CD248, CSTPP1, TEX13A, ATP5PO, COG6, CMKLR2, PTGR1, ASAP3, POLR3K, BCO2, NUPR1, CYP46A1, VHL, TMEM231, ITPK1, ZNF574, ASMTL, RAVER2, CPLX1, TET2, MOSPD1,
MTFR1L, EHD4, RGPD6, ZNF266, NIPBL, VANGL2, RPH3A, NETO1, NDFIP2, LAPTM4B, MAPKBP1, RNH1, MRPL11, JPT2, SLC20A2, CARM1, CSDC2, GNB1L, DIPK2A, SH3RF3, HSPA13, GSTO2, TMEM203, EFTUD2, TBCE,
CGB8, C1QB, PHYH, KIFBP, ADD2, BCLAF1, TBL3, PCDH20, MTCL1, CAV1, ZNF691, PYROXD1, PPIL3, SMPD2, DHCR7, GAB3, ENPP4, VN1R1, CSPG5, EMSY, RAB37, PRDX1, AP2B1, SERHL2, NRXN2,
RGS20, ADD1, MICU1, MACROD1, METTL21A, TCP11, EIF4A3, DMXL2, PTGES3L-AARSD1, CYP51A1, CWC22, CYB5D2, CYRIB, GLRX, MYL6, CSNK1D, USP43, RNF149, TDO2, FLYWCH1, CCDC14, ARSG, SLC16A14, COLEC12, RPL15,
DDTL, MT2A, EP400, GPHN, CHODL, PIGP, LHFPL3, ASPA, HS3ST5, ATG101, COXFA4, TUBB4A, LLGL2, PIP4K2A, DRP2, TMX2, MMADHC, CYP4F11, COPE, DGKG, SLC60A2, SURF4, THAP4, R3HCC1L, TNPO1,
NXN, TIGD6, NINL, AP5Z1, MRC2, ACP1, AHRR, SLC47A1, SLC44A3, ZDHHC2, ARCN1, CAPZB, KDM8, PEX10, ZNF41, WNT8B, PPP4R1, AVPI1, NGEF, CALD1, PPP4R3A, TIPE3, FAT3, MAFB, ADGRA2,
CATSPER2, INPP5A, DSCAM, ZNF839, USP12, RAC2, DTNA, CDCA3, GOPC, ABCA2, USP45, C2CD4D, FLRT3, PCYT1A, ELK1, BACE1, TRADD, DNAAF4, PCDHGB1, KIF6, KRTAP3-3, IRF8, NKRF, RBBP5, SLC14A1,
PCDH8, JADE1, OAT, ACOX1, SPTLC2, BCL2L2, GAP43, ADAMTS13, CDIP1, GALNT9, DOLPP1, RNPS1, POLDIP3, WSB1, KCNK15, LPIN1, GPRASP3, HERC5, HSPD1, AKNAD1, SLC15A4, CDT1, H0YN99_HUMAN, TRIM34, FRA10AC1,
NPVF, RAD54L2, CXCR3, ZNF282, ARL4C, SIN3B, UNC93B1, RBM12, CHML, MAP3K10, NCLN, HNMT, NAA15, FNBP1, RPL18A, PRSS12, ARHGEF3, EMC3, LCOR, FAM110B, DZANK1, UMPS, PPP5C, DUS1L, NAB1,
HTR1E, NTMT1, NAP1L1, MAP1B, SCML1, TMBIM1, SLC6A9, UBE2D4, PLCL2, GALNT2, RRN3, DPH1, RBFOX3, GTF3C2, RNF141, SLC16A1, TARS1, CROCC, ZNFX1, JPT1, IPMK, RERGL, PDGFRA, TUBGCP2, BIRC8,
SH3GL1, CALCOCO2, TRAM1, CALM2, PAK4, HMGN3, SLC16A12, ERI3, AADAT, EPOR, XRCC2, KISS1R, SPART, RGS5, PLK3, MRPL10, SEMA5B, PNPLA6, NBEA, PDIK1L, TMBIM6, FBXO4, HDX, AP1AR, LDLR,
IFITM3, PLEKHG5, SRXN1, FBXO8, CYB5R5, MAN1C1, UQCC6, RHOG, SPATA25, ZNF175, TXNIP, GSG1, KCNH1, CTSB, RMDN2, ZNF660, EIF5B, LRWD1, CDH13, TRPC1, NMB, ARFGAP1, AMT, RCE1, CCAR2,
GPR37L1, DNAJA3, EPPIN-WFDC6, PEA15, TOX3, NAP1L6P, DROSHA, ZNF229, MOGS, CLPTM1, ETS2, TYROBP, ICAM5, UBQLN4, ZNF641, SPICE1, FBLIM1, B3GNT5, HLF, GMDS, CPNE9, GRIN3A, ZFR, KLHL13, CCL4L2,
PCDHGA1, CRACR2A, UBN2, KCNB2, KY, KIF22, GORASP1, LRRK2, BCAS1, ZBTB42, AIFM3, RSPO2, SPTAN1, CDK13, EIF2AK1, PPIA, PTH1R, KCNAB2, ZSCAN25, PPM1H, ZNF709, MAD2L2, PLCE1, SLAIN2, TTC19,
MTCL2, ZNF649, RPS27A, AMH, RNF123, SORD, POLM, DCAF8, DCTN3, DDX5, CSNK1A1, DYNLT3, HBG1, RBBP4, RBM7, JPH3, PHACTR2, ADAMTS3, RCVRN, XAB2, PENK, ELAVL3, EMX2, DENND4A, SGSM3,
SCAMP5, FLAD1, DSCAML1, PFKP, ABCB8, ZNF609, NCEH1, SERF1B, HSP90AB1, TMEM108, STK39, DAGLA, TMEM151A, PPP1R21, FRYL, KCNJ13, CYP17A1, RPRD1B, VPS18, SCIN, ALCAM, TMEM258, ELAVL4, NUDT16, FSD1,
SSBP3, B4GALT6, ARL13B, ARHGAP17, FXYD1, POLR2L, NBPF3, ZNF28, CACNB4, ANKLE2, DMTN, ZBTB40, SMPD4, ZFAT, RPP40, KIF19, PLEKHH1, TYW1, LRP4, NFKBIA, SIPA1L3, ATMIN, NIT1, ZNF835, ZC3H3,
FAM194C, URB1, MACO1, FGF19, FMO3, ENO1, DMRTC2, PCGF5, BEX5, TMEM53, RPL7L1, MYL6B, NT5DC4, TMEM59L, SEMA4F, ACADM, BCL11A, GAL3ST3, CBLN2, SRSF10, DFFB, ZBTB7A, MADCAM1, NELFA, RPL18,
CABP1, CHN2, SLC22A14, CLCN7, TTI1, UHRF2, CSRNP2, TBC1D14, PIP4P2, GTPBP1, SLC25A3, MAP3K5, E7EQL1_HUMAN, HCCS, KLHDC8B, CA4, TESPA1, STX16, DACH2, ATR, DDIT4L, SPATA20, TAF6, ITPRID2, PPP2R3A,
ABHD6, ZNF154, HGS, RALGDS, LYRM7, MRPL46, VIM, FGR, PM20D2, RMP64, GPRIN1, HYAL4, CA8, CCDC89, GOLGA4, DLX1, NXF2, RASA4, LRRC4B, DHPS, GSTP1, CALR, CLCA4, HYLS1, ZGRF1,
USE1, TRAPPC2L, ALG1, LAMP1, EPHA1, NAT10, MYH10, RUFY1, KCNV2, RNF166, ASPHD1, TAF1B, SERTAD4, POLK, PHB1, AZIN2, CLSTN3, CSRP1, LRRC57, ESRRG, DTD1, OR10AD1, REEP1, HIGD2B, RPS6KA4,
CNNM4, ZNF513, IQCN, RHBDF1, RNF2, USP31, ZNF417, TBC1D30, SIRT2, H1-0, PATE1, SLC25A22, CPLANE1, ADGRD1, C1QC, ZNF44, ZNF157, GTF2A1L, NAV1, KLF12, NUP58, PDC, SAMD11, PRB4, COPZ1,
LZTS1, BEND6, DDX28, ASPM, RALGAPB, PADI2, CEP104, PI4K2B, ZNF264, SLC7A4, KCNE5, ZNF319, BRF1, WSCD1, SNX25, ORC4, DUSP10, MTA2, PRPF40B, RSU1, ADRA1D, E9PPC7_HUMAN, GPR83, SERINC5, DHRSX,
MSRB2, ENTPD4, TMCC3, TRAF3IP3, LMNTD2, EIF3E, ZNF212, TRIO, C2CD2L, CCND1, SEPTIN2, ARHGEF25, MDFI, TXNDC11, DSTYK, TMF1, TAFA3, SLTM, FOLR2, IRF2BPL, CCZ1B, MAST4, HCN3, LYSET, SIK3,
HOMEZ, ATRNL1, EPO, GUCY1A1, RTN4R, ZNF821, CACHD1, CCT7, CC2D1A, SYT4, SHISA9, GEMIN2, IFT172, PRRT2, WFS1, RPS6KB2, ZXDA, SFRP1, NDUFB8, PAAF1, FDXR, FGFRL1, SLC35B1, DNAJA2, SELENOP,
LRRC41, NCMAP, IWS1, RGS14, RPS3A, AK8, ARHGAP22, CD55, NKIRAS1, CUL9, PLD3, ADAM23, EAPP, FUNDC1, PAXX, EPHA10, NGRN, AQP1, TCEANC2, LPAR4, HLX, ABHD12, NOVA2, PPP2R5C, ZNF593,
MCM2, FBXO2, L1CAM, CEBPD, SOX14, PRKAR2B, IL10RB, STX7, G2E3, RPS3, CDC45, HIGD1A, KCTD4, PCNX1, TNR, DOLK, ACER3, MYOM3, GRAMD1B, HCN4, SYNDIG1, ZNF398, FAM107A, RNF181, PXDC1,
VPS13A, MDM4, C5AR1, HS3ST3A1, ATP2C1, RYBP, FGF20, CMTM5, MYO6, SLFNL1, TRAF2, CHD9, MAP3K11, HHAT, DDX3Y, IL13RA1, ELP5, USP14, HOGA1, ITGA1, RND2, HNRNPC, FBXO9, HECTD4, NDUFB7,
KLHL8, IFNA4, NDUFS3, CRTC1, PLEKHM2, MXI1, TUBA8, TMEM214, SF3B1, DNAJC6, ADNP2, CIAPIN1, KLHL20, WNK3, PARVA, SF1, CTNNBIP1, ADSL, DDX25, ACACA, SLC25A24, KCTD14, UQCC1, PRKACA, PI3,
ARHGAP5, CLPX, DGCR8, ATP5F1D, TSLIG3B, TMTC2, PKP4, WBP2NL, CTDNEP1, INSL5, TTLL7, RBM42, ALOX15, RPL21, SOSTDC1, INTS5, FUT8, FXR2, LRSAM1, ZNF497, RNF182, DLGAP1, NUDC, TNFAIP8, ATRIP,
UFL1, RALB, SEMA7A, GABRG2, RGS16, DPCD, IL1RAPL1, APTX, LRRC4C, LRP2BP, ECH1, TSPOAP1, NTAQ1, USP21, ZNF550, FNDC7, ZNF700, GGA3, RBM27, TOM1L2, LALBA, PRKX, THAP3, MCM6, BEGAIN,
HPS5, DDX60, SRPK3, MAP1LC3B, MTAP, MRO, POLI, RAB39B, CACNA1A, KITLG, PHC3, RNF20, RRAS, ZNF704, ZNF35, CRCP, RANBP3L, GRM5, NDC1, GBP4, HNRNPDL, ZNF451, PPID, PPM1J, ALPL,
SRSF3, APOE, PCYOX1, USP1, PIGU, ABCC5, ARHGEF9, TMEM186, GDPD1, RBM39, AGPAT5, UFSP1, GPX2, ACBD7, ADGRF3, CBR3, CHL1, ZNF684, DKK1, MITD1, YARS1, KHDC1, ABTB2, JTB, KCNH6,
ZBTB5, AGTPBP1, SLC7A10, RLN1, PKM, KCNH5, TAF13, LPCAT4, TCF12, TSPAN7, VPS50, LYPD6B, DIP2B, TCAF1, HNRNPK, ZDHHC5, ERI2, HIRA, FOXRED1, KCTD17, MAGT1, MBNL1, SPECC1L, RUFY2, TACO1,
SMIM15, TMTC3, ZBED4, METTL5, TMEM94, MRRF, SLC25A30, SAC3D1, AHDC1, SYTL2, SACM1L, CHRNA7, HSD17B4, KCTD20, MARVELD2, LASP1, AGBL4, SLC2A3, CAMLG, ZNF506, VPS16, IFITM10, SERPING1, SULT4A1, CSRNP3,
TMEM196, LDB1, LHFPL6, EZH2, CHST15, OR2A7, MINK1, TMEM219, CDH3, DDX51, GH1, ARMC6, NMS, WRAP53, GALNT4, HAUS7, ARHGAP31, ARL3, DLG5, ADAT1, COP1, PLA2G3, GGCX, TIMM44, H3BMM0_HUMAN,
METAP1D, ZBTB21, PRSS35, RGS8, CALHM2, CPEB1, SLC35D4, BUD13, CLEC14A, FAIM2, ACADVL, SLC10A4, CUX1, NDRG1, S1PR1, GLTP, PGAP3, TSPAN12, EFCAB6, TANGO6, DZIP3, NCALD, OS9, TRAK1, GASK1B,
THAP5, FBXL16, RNFT1, NEUROG1, RTN4, CACNG4, H3BPX4_HUMAN, DRD1, EGLN2, ADCY8, SEC13, AREL1, TCEAL5, ATP6V1H, ASB7, RAB39A, TRMT61B, INSM2, TRAF1, THYN1, PHF2, ABL2, WIF1, KIF1C, TFEB,
CHRNB2, RIC1, TEP1, MYCL, FGD1, RSL24D1, GPR84, GPR153, MRPL42, P2RX5, CLYBL, GNG7, SLCO1C1, RAPGEF5, TMEM106B, SPOUT1, RPS6KA2, PHLDB1, FAM20B, HMGN1, PRDM2, FUBP1, MEF2A, SPAG9, BLCAP,
PDE6H, ADCY6, C3orf18, TMEM41B, LGI3, GTF3C5, MT1H, PAK6, MARCHF3, TACR1, HNRNPA3, FNIP2, DKK2, GNG12, CX3CR1, ERBB3, C2CD2, CYBRD1, CYP2D6, RSRC2, PGM1, ZSCAN1, ZNF138, VPS36, CCSER2,
ECEL1, PHF24, RPAIN, MLL4_HUMAN, PHKA1, PRRC2B, AHSA2P, ZNF526, EPRS1, CEP95, UPP2, PDCD4, DHX40, MTMR14, MMP16, DOCK4, LRRN2, MTRF1, ICOSLG, PPFIA1, ZNF274, IMMP1L, NUP155, DOT1L, ANKRD34B,
SH3TC2, CRAMP1, DRC1, PA2G4, SH2B3, ADNP, DNAJC15, STX10, REM1, PXN, CRYL1, MEIS3, ALKBH5, MYT1, MAP7D1, LINC00862, AEBP2, MTPAP, ZNF251, NDUFA8, LGI2, KEL, ZMIZ1, PCDH15, SLC19A2,
SLC38A7, APBA3, RP2, NDEL1, NPY, C1orf52, CYP26B1, PARD6A, MUS81, SCRIB, TMCO5A, MSANTD4, KIF20A, APBB3, EPHA8, FTSJ1, FAM131B, ZHX3, FBN3, NEUROG2, PPP4R3B, IPO13, COTL1, LRRC15, ASB8,
BECN1, ATP9B, TXNL4A, TVP23B, SUPT6H, GDE1, SGK1, P2RY1, CGB5, CHP1, SYMPK, TTC8, CAAP1, TFG, ZFP3, SOX12, ZNF577, NDNF, KIF13B, METTL14, SNX2, FLII, USP38, FTH1, SPTLC3,
STARD4, EXOSC1, ANAPC10, CFLAR, FABP3, MXD1, ZNF292, DCHS1, VPS45, CALB2, SCARA3, NTRK1, CBY1, ATP6AP1, RBM5, NPM2, DNAJC14, KRTAP5-9, ITSN2, PPP2R2C, TSPYL1, TRMT6, NAGK, RNF168, IMP4,
ARL8A, GCLM, ARID3B, GPC4, WWC2, RAB33A, MYH11, ZNF19, MAP3K13, SLC48A1, VEPH1, PHOSPHO1, RGS9, ECHDC1, PRPS1, MOAP1, DENND1A, ERP29, BCR, VWC2L, NAPG, ANAPC5, ACP6, FFAR3, ZNF521,
ZNRF3, HSPA4, IL32, HEMGN, PPP1R17, KCTD21, SLC9A5, MAP4K4, ALG1L1P, PALD1, BIN1, DIPK1B, LEF1, HOMER2, PHF6, SCNN1D, MPV17L2, HPF1, KCNJ4, PCDHGA8, CALB1, ZNF234, ATG3, RAI14, PTCHD4,
ERLEC1, CLASP1, C1orf174, RNMT, THTPA, GPSM2, GATA2, ABHD3, PCDHB15, DNAJC5, ITSN1, RMI1, GLE1, JMJD6, DOCK6, H4C14, KLF10, BRSK2, INTS11, SETD2, MBD6, SASH1, TMPPE, DPM2, RNF214,
SYT9, OCRL, ESYT2, HDDC2, RAP1A, CHTOP, Q02387_HUMAN, COX10, RAB3A, SLCO3A1, SNX27, SYT16, CHRNA6, GPR35, ZBTB43, KCNA6, SOS2, UBE2O, PHLDA3, KCNG3, CERCAM, SMC3, PADI4, GMEB2, NAP1L3,
SCG5, LRRN1, LRRTM3, SIAH1, ACP7, DLD, CTSV, NTN4, CDC14A, TMEM115, LRRC8A, MLF1, HEATR9, ZNF407, NINJ2, ZCCHC12, FAF2, SAMD4A, KLK8, TNRC18, MARS1, STAM2, CLVS1, GTSE1, MIER2,
SLC44A5, SH3GL2, RNF25, R3HCC1, MAK16, NT5DC2, PDLIM7, CYP1A1, TXNL1, SLC38A5, SPATA2, PHF20, TMEM168, STXBP6, STARD7, IGHMBP2, IL1RAPL2, HDAC4, RNF4, PLXDC1, CNTNAP3, DNAH1, CYP2J2, BAALC, PCDHGB3,
SLC8A2, OTOS, PHF20L1, EEF1B2, SEPTIN3, BOP1, NR1H2, PABPN1, RBM15B, CLIP3, SEMA4B, BID, PHGDH, CALN1, COG5, NHERF1, COPS3, PARVB, INSL3, TSPYL5, PLSCR4, MAPK15, OLFM1, TBCB, PPP1R26,
RARA, RNF13, EIF5, TIMM8B, SSPN, MAP3K4, ZC3H4, KLF17, DNAJC13, CCDC30, ZGPAT, ZNF624, MAPK11, RAD51, DISC1, SDC3, SH3GLB1, UBA1, S1PR3, ZFC3H1, SCN1A, PER1, ESD, PHACTR3, PIP5K1B,
NPDC1, ARPIN-AP3S2, MRTFA, LDLRAD4, SERF1A, ZNF2, FAM171A1, SRGAP2, LSM14A, GSPT2, MAGI1, COG1, UBP1, NPY2R, HACD4, MCHR2, CAMK2B, NDUFB6, ZBTB18, SLC43A2, CTU2, GSTA1, CPSF7, UFM1, SBSPON,
ZNF706, MRPL13, NUDT21, CARD8, RBM47, GABRR1, RAPGEF3, CFC1B, TBC1D25, DBF4, RBM14-RBM4, CSMD3, RSPH9, IRX2-DT, BRDT, RAB7A, MBLAC2, TRAM2, LIMD1, SLC27A4, NEK6, AP3D1, EIF3I, KCNB1, ARPC5L,
ROGDI, DOK5, OLFM3, LGALS8, SYBU, HAUS8, MTG2, EML5, LIN52, DOCK11, ZNF189, ATP6V1D, CKB, PHKA2, PPP1R3F, RABGAP1, SEC63, MIGA1, FRMD3, ANKRD37, LDHAL6A, TSNARE1, DOP1B, RHCE, UBE3A,
LAMTOR3, IGDCC4, DUSP7, DNAAF5, CFAP47, NOL10, ADPGK, RGS12, PPP6R2, CRHR1, SEC61A1, RILP, FBXL2, MSRA, ETV1, CNTNAP2, PHEX, RPL39, GLS2, MAD2L1BP, COBLL1, SNRNP35, CDC42, GRIN1, MTMR1
